# purine nucleobase transmembrane transport

Organism: Macaca mulatta
Source: Gene Ontology annotations
Aspect: biological process
Evidence codes: IEA electronic annotation

The process in which a purine nucleobase is transported across a membrane.

Genes annotated directly: involved in, IEA (5):
SLC28A1, SLC28A2, SLC28A3, SLC29A2, SLC29A3

Identifier: GO:1904823
Parent terms: is a purine nucleobase transport; is a purine-containing compound transmembrane transport
Child terms with annotated genes: guanine transmembrane transport (2)
